hindbrain-spinal cord boundary formation
Danio rerio, Gene Ontology annotations

The process whose specific outcome is the formation of the hindbrain-spinal cord boundary.

Identifier: GO:0021906
Parent terms: is a formation of anatomical boundary; part of rostrocaudal neural tube patterning
Aspect: biological process
Evidence codes: IMP mutant phenotype

Genes annotated directly (1):
- cdx4 (caudal type homeobox 4): acts upstream of or within, IMP PMID:17507415
